# L-alanine biosynthetic process

Organism: Saccharomyces cerevisiae S288C
Source: Gene Ontology annotations
Aspect: biological process
Evidence codes: RCA reviewed computational analysis

The chemical reactions and pathways resulting in the formation of L-alanine, the L-enantiomer of 2-aminopropanoic acid, i.e. (2S)-2-aminopropanoic acid.

Genes annotated directly (1):
- ALT1 (alanine transaminase ALT1): involved in, RCA

Identifier: GO:0042852
Synonyms: L-alanine anabolism; L-alanine biosynthesis; L-alanine formation; L-alanine synthesis
Parent terms: is a alanine biosynthetic process; is a pyruvate family amino acid biosynthetic process
